Organism: Gallus gallus
Source: Gene Ontology annotations
Aspect: molecular function
Evidence codes: IEA electronic annotation

Genes annotated directly (2):
- NT5M: enables, IEA
- IMPAD1 (inositol monophosphatase domain containing 1): enables, IEA

GO term: 3'-nucleotidase activity
Catalysis of the reaction: a 3'-ribonucleotide + H2O = a ribonucleoside + phosphate.
Identifier: GO:0008254
Synonyms: 3' nucleotidase activity
Parent terms: is a nucleotidase activity
